# Parkinson disease 18, autosomal dominant, susceptibility to

Organism: Homo sapiens
Source: GenCC gene-disease validity submissions

Genes (1):
- EIF4G1 (eukaryotic translation initiation factor 4 gamma 1): moderate (autosomal dominant, Genomics England PanelApp); limited (unknown, Labcorp Genetics (formerly Invitae)) PMID:2602276 PMID:21907011; limited (autosomal dominant, PanelApp Australia) PMID:21907011 PMID:23408866

Shown not to apply (1):
- EIF4G1 : disputed evidence (unknown, Ambry Genetics)

Identifier: MONDO:0013653
